Phenotype: Percussion myotonia
Species: Homo sapiens
Database: Human Phenotype Ontology gene annotations
Description: A localized myotonic contraction in a muscle in reaction to percussion (tapping with the examiner's finger, a rubber percussion hammer, or a similar object).
Identifier: HP:0010548
Synonyms: Transient swelling of muscle induced by percussion
Parent terms: is a Myotonia
Child terms with annotated genes: Muscle mounding (2); Percussion-induced rapid rolling muscle contractions (2)

Genes with this phenotype in their diseases (6):
- CLCN1 (chloride voltage-gated channel 1): myotonia congenita, autosomal dominant (OMIM:160800, 4/9); myotonia congenita, autosomal recessive (OMIM:255700, 26/27)
- DNAJB6 (DnaJ heat shock protein family (Hsp40) member B6): DNAJB6-related limb-girdle muscular dystrophy D1 (ORPHA:34516, very rare)
- SVIL (supervillin): myofibrillar myopathy 10 (OMIM:619040, 2/4)
- HSPG2 (heparan sulfate proteoglycan 2): Schwartz-Jampel syndrome type 1 (OMIM:255800, 1/3)
- SCN4A (sodium voltage-gated channel alpha subunit 4): Paramyotonia congenita of Von Eulenburg (ORPHA:684, frequent); paramyotonia congenita of Von Eulenburg (OMIM:168300, 2/3); potassium-aggravated myotonia (OMIM:608390, 2/2)
- COX11 (cytochrome c oxidase copper chaperone COX11): mitochondrial complex IV deficiency, nuclear type 23 (OMIM:620275, 1/2)

Genes in whose patients this phenotype was looked for and not seen (1):
- ATP2A1 (ATPase sarcoplasmic/endoplasmic reticulum Ca2+ transporting 1): Brody myopathy (OMIM:601003, 0/10)

Further genes annotated to more specific terms (3):
- CAV3 (caveolin 3)
- CAVIN1 (caveolae associated protein 1)
- HINT1 (histidine triad nucleotide binding protein 1)
